Organism: Escherichia coli K-12
Source: Gene Ontology annotations
Aspect: molecular function
Evidence codes: IBA biological aspect of ancestor; IDA direct assay; IEA electronic annotation

Genes annotated directly (2):
- ligA: enables, IDA PMID:15583169; IDA PMID:4291949; IDA PMID:4295585; IEA; 1 more
- ligB: enables, IDA PMID:11812821; IEA; IBA

GO term: DNA ligase (NAD+) activity
Catalysis of the reaction: NAD+ + deoxyribonucleotide(n) + deoxyribonucleotide(m) = AMP + nicotinamide nucleotide + deoxyribonucleotide(n+m).
Identifier: GO:0003911
Parent terms: is a DNA ligase activity
